# rRNA (uridine-N3-)-methyltransferase activity

Organism: Dictyostelium discoideum
Source: Gene Ontology annotations
Aspect: molecular function
Evidence codes: IBA biological aspect of ancestor; IEA electronic annotation

Catalysis of the reaction: S-adenosyl-L-methionine + rRNA = S-adenosyl-L-homocysteine + rRNA containing N3-methyluridine.

Genes annotated directly (2):
- DDB_G0291740 (hypothetical protein): enables, IEA; IBA
- DDB_G0282549 (hypothetical protein): enables, IBA

Identifier: GO:0070042
Parent terms: is a N-methyltransferase activity; is a rRNA (uridine) methyltransferase activity
